waste bag
Drosophila melanogaster, FlyBase phenotype annotations (phenotypic class, or the anatomical structure affected)

After individualization of spermatids, the excess cytoplasm and organelles are dumped in a waste bag at the tail end of the spermatid cyst. This bag pinches off and eventually degrades.

Identifier: FBbt:00004946
Parent terms: is a acellular anatomical structure; is a male-specific anatomical entity; part of testis

Genes whose perturbation gives this phenotype (20):
- Bug22 (Basal body up regulated gene 22): Bug22<KO> PMID:24414207
- Cds (CDP-diacylglycerol synthase): Cds<CB-0128-3> PMID:26791243; Cds<UM-8246-3> PMID:26791243; Cds<EY08412> PMID:26791243
- cmb (combover): cmb<KO> PMID:31391193
- CNT1 (Concentrative nucleoside transporter 1): CNT1<FD> (increased number) PMID:36105362
- Dark (Death-associated APAF1-related killer): Dark<L46> PMID:16362035; Dark<RNAi.cHa> PMID:14737191; Dark<N28> PMID:16362035; 1 more
- Diap1 (Death-associated inhibitor of apoptosis 1): Diap1<C422Y.βTub85D> PMID:14737191
- Dis3l2 (Dis3 like 3'-5' exoribonuclease 2): Dis3l2<SK5> PMID:27974621
- Dronc (Death regulator Nedd2-like caspase): Dronc<I24> PMID:16362035; Dronc<L32> PMID:16362035; Dronc<Dn.βTub85D> PMID:14737191; 1 more
- eIF4E5 (eukaryotic translation initiation factor 4E5): eIF4E5<B8a> (absent) PMID:36695474; eIF4E5<D19a> (absent) PMID:36695474; eIF4E5<B8b> (absent) PMID:36695474
- gdrd (goddard): gdrd<1> (absent) PMID:33712569
- Inos (myo-inositol-1-phosphate synthase): Inos<KG07679> PMID:29991509; Inos<ΔDF> PMID:29991509
- Naa20A (N(alpha)-acetyltransferase 20 A): Naa20A<FRT> (absent, germline clone) PMID:37872135
- nsr (novel spermatogenesis regulator): nsr<null> PMID:21203494
- Pif1A (PFTAIRE-interacting factor 1A): Pif1A<1> PMID:30741974; Pif1A<Z3-5009> (absent) PMID:35328431
- porin (porin): porin<A2> PMID:20949033
- Rsbp15 (Radial spoke binding protein 15): Rsbp15<KO> PMID:31281031
- salto (salto): salto<1> PMID:30601696
- soti (scotti): soti<d01837-f02605> PMID:18434411
- spag4 (sperm-associated antigen 4): spag4<unspecified> PMID:20647369; spag4<6> PMID:30601696
- Vang (Van Gogh): Vang<stbm-6> PMID:31391193
